# mesoderm development

Organism: Mus musculus
Source: miEAA, miRPathDB GO Biological process mature

microRNAs (2):
mmu-miR-133b-3p mmu-miR-133a-3p
